# ISX (intestine specific homeobox)

Organism: Homo sapiens
Source: ChEA3 tissue library, skin
Content: genes co-expressed with the factor in samples of this tissue

Co-expressed genes (300):
RP11-314A15.2, NTSR2, MTATP8P2, CDHR2, AQP10, OR8B12, CDHR5, MYO1A, HSD3BP4, ALPI, RP11-126O22.9, RP11-126O22.6, RP11-126O22.4, RP11-126O22.11, AC079776.6, ELK2BP, RP11-126O22.10, RP11-407N17.3, POM121L3P, C1QTNF8, VN1R13P, CYP4F27P, GUCA2A, OR1R1, LCT,
KRT8P20, CTD-2278I10.6, GAGE13, RP11-261C10.8, RP11-320N7.1, RNF186, RP4-785G19.2, REG1B, ABCG8, KRT8P7, OR2R1P, ENPP7, CCL25, SERBP1P4, RP11-388G3.1, SLC6A19, WBP1, RP11-738O11.13, CACYBPP3, RARRES2P6, APOA4, MEP1A, SRRM5, RP11-365D9.1, GAGE12H,
PRAMEF31P, RP11-368M16.5, RP11-329N22.2, IGKV1OR10-1, RP11-486O13.3, RP11-164C12.1, TAC3, CRISP1, ACY3, MRPS21P1, UGT2A3, CLRN3, SNX18P9, RHBDF1P1, MARK2P10, LINC03052, MED15P6, TRAV40, RP1-57E3.1, RP6-60B16.1, RP11-166N6.3, VN1R76P, VDAC2P4, CYP2C19, RP11-566K19.9,
GRXCR1, RP5-1033H2.1, CTC-523E23.10, GSG1L2, ODF1, MEP1B, PRAMEF18, CTD-2151A2.2, RP11-718L23.1, SLC25A15P3, UGT2B17, RP11-424M22.1, RP11-433A19.2, OR13C3, C1QL2, RP11-486E2.1, APOB, GKN3P, CTD-2525I3.8, FRG2EP, H2AB2, RP3-400B16.2, IL2, RP11-326L9.2, SI,
GTF3AP1, RP4-809F18.1, HNRNPA1P55, RPL13P4, RP11-788M5.3, TMBIM7P, RP11-494M8.1, PSMA8, CCER2, AC114783.1, OTOF, CSPG4P3Y, SNHG32, DPYS, ATP2B3, KCND2, ZC2HC1B, CNTN2, CFAP251, NXF5, CTB-23I7.2, CUBNP2, KRABD5P1, CELA2B, MTCO1P31,
RP11-335L23.2, POLR2MP1, KCNH7, FEM1A, RP11-528A10.1, RBP2, RP11-121C6.4, RP11-290H9.2, CSPG4P4Y, GABRD, AC010646.3, RP11-747H12.3, ORM1, Z83313.1, FABP1, RP11-1094M14.7, RP11-248E9.7, GUCA2B, GPR88, KCTD9P6, RP6-159A1.2, SMIM24, CH507-42P11.1, TMEM25, UTS2,
C4orf51, ANP32CP, MTHFD2P7, ZNF402P, SLC4A1, AC009487.6, AC018892.9, RP3-450M14.1, CTB-88F18.4, GPA33, RP4-669B10.6, RPL12P9, RP11-780M14.1, RP5-875O13.7, HIGD1AP5, DPEP1, KRT8P31, SETP22, RPF2P1, RP5-837I24.1, AC108059.4, OLIG3, SALL4P7, MS4A12, CPLX2,
OR8B1P, CNR1, RP11-365H23.1, DACH1, RP11-4M23.4, PAICSP6, AOC1, PPBP, HEPACAM2, TIGD4, STK25P1, NR0B2, RP11-146E13.5, AC097533.1, CTC-295J13.3, RP11-420O16.2, ENTPD8, BNIP5, SPPL2B, RP11-730G20.2, MTND1P28, CKS1BP6, LRTM2, CYP3A4, RGS16,
ERVFRD-3, MUC17, RP11-550A18.1, CPLX3, SLC25A1P1, RLIMP2, USH2A, RBFOX1, IGBP1P1, YBX3P1, BAAT, FGG, CICP26, SEZ6L, RP11-402P6.12, RP11-183E9.2, VCX, SLC13A2, KRT18P15, CTC-338M12.13, AC010900.2, IMPDH1P11, TLX1, RHOT1P2, CBX3P1,
PASD1, ATOH1, DPY19L2P1, RP11-341D18.2, TRIM74, SPTBN4, RCC2P4, CTD-2049O17.1, VDAC1P8, GAGE2A, RP11-112J1.1, FCAMR, DDX39B, FCGR2A, ABBA01000934.1, ALDOB, CTD-2033D24.2, COX7A2P1, ASNSP6, GON4L, RP5-916O11.3, KRT18P33, RP11-45M22.4, AC010132.11, ARK2C,
RP11-446H18.1, AC078899.3, ALB, CTBP2P7, PAICSP4, OC90, OR13C6P, RP4-595K12.2, PKDREJ, CTD-2012B7.1, MGAM, SLC28A1, RP11-3M1.3, IQSEC3, CATSPERZ, GCGR, PCSK1, SLC25A38P1, RP11-81A1.3, UBAP2, CCNL1, KIR2DS2, RP11-535M15.2, RP11-312J18.5, CD300A,
YY1, CYCSP45, CPNE6, RP11-141P6.1, BICRA, SALL3, AC139103.1, CD300C, RP11-566F5.1, GLRX3P2, RP5-1059H15.1, AC004381.8, RP11-671E7.1, RP11-193H5.7, ZMYM2, RP11-702C7.2, ABHD17AP3, BTNL8, CTD-2134P3.2, CATSPER4, CCAR1, ILF2P2, PABPC1P7, U82695.5, RP11-280O24.3
